MAML1 (mastermind like transcriptional coactivator 1)
Homo sapiens, GTRD 20.06

Method: at least one ChIP-seq meta-cluster of the factor in the promoter, -1000 to +100 bp from the transcription start site

Bound genes (379):
LINC01480, SIRT6, RPL7P50, DENND1C, ENSG00000279775, ICAM2, P2RX5-TAX1BP3, CACNA1D, SLC22A15, IGKV1D-8, PLEKHA2, MYBPC2, MIR384, ENSG00000224220, SNX25, FCHO1, TMEM243, RNU2-6P, UNKL, EVL, LOC105374901, ENSG00000279748, UNKL-AS1, C15orf62, LRIG1,
ZEB2, NEK8, ENSG00000271418, SLC33A1, GADD45B, ENSG00000280161, SH2D3C, ABCA6, AC005394.1, IKZF2, CTSZ, TFEB, AC026583.1, ARHGAP25, TYW1, SEC14L1, LDLRAD4, GPER1, ENSG00000202360, NFAT5, CD69, TYW3, ENSG00000211676, PLEKHG2, IGLV7-43,
RN7SL473P, LINC03034, C12orf42, TESK2, NUTF2, SLC1A4, QTRT2, AC074044.1, USP7, MIR3150BHG, GPR18, ENSG00000255968, AC007795.1, AC005381.1, FGFRL1, ZSCAN16-AS1, CYBC1, DAAM1, DRAM2, MTCO3P12, MIR1260B, HES1, RASGRP2, AL121845.4, NEIL2,
MLEC, ENSG00000255093, RNU6-797P, PTK2, RIMS2, SIPA1, IL6R-AS1, LINC01215, TLCD1, ENSG00000258963, LINC02090, BIRC3, ENSG00000251317, ENSG00000259953, HDAC7, TMX3, GSAP, ZNF687, NFATC1, LINC02028, OST4, PUS10, IL16, JUP, PIK3AP1,
KIF18B, IGLV8-61, ST3GAL1, COX7CP3, COX4I2, ENSG00000227036, HES4, ENSG00000255760, MIR6813, ENSG00000258256, BRK1P2, ENSG00000257221, LYRM4, ENSG00000267334, DNASE1L3, DBNL, AGBL5, CXCR5, PTPA, OPA3, GNA15-DT, LSP1, LOC105371574, AC092068.1, LFNG,
LINC02724, LINC02909, RTF2, AC105105.1, TMEM37, WFDC21P, AC008507.2, AL353708.3, TLE4, LOC102723690, NIBAN3, AC011450.1, IRAG2, CD37, MOB3A, CCDC102B, CFAP97, DTX1, MIR155HG, LOC105376314, ACOXL, Y_RNA, FKTN-AS1, ZFAT, POMP,
ITGAL, TNFRSF17, MZB1, CCL4, ARHGAP4, NAPSB, LINC02579, DNMT1, CCL3, SNX11, NEDD9, ENSG00000259003, DUSP2, TXNDC12, AC119396.1, GOLM2, RGS20, ZNF831, ENSG00000225642, EIF4ENIF1, MIR4655, MEMO1, SAT1-DT, AC093010.2, ENSG00000253817,
RNU6-163P, BCL9L, MS4A6A, ZEB2-AS1, ENSG00000231544, ARHGAP45, TLR1, NAPG, FCRL3, LPAR5, MS4A1, AL121944.1, AP005264.4, ENSG00000230284, ENSG00000227710, RHOG, MIR4513, ENSG00000254699, DGKA, AC135803.1, SBDS, ENSG00000227508, CD79B, REL, TEDC2-AS1,
LINC02391, BCL2A1, RHBDF2, ENSG00000228590, IGKC, GTPBP8, CEACAM1, RYR3, ANKRD24, YARS1, PRKCH, FKTN, ENSG00000230021, AC007639.1, AFF3, SYVN1, SELPLG, LIMD2, SH3BP1, IL21R, GSDME, KLHL20, ENSG00000233626, ISG15, SFTPB,
ENSG00000238063, S1PR2, SLBP, LOC105371734, RHEX, IGLV7-46, P2RX1, LINC01353, IGLJ5, LINC03040, TMEM63A, AL390816.1, SBNO1, ENSG00000253535, NANOS3, ZNF398, RUNX3, LZTFL1, LOC101927344, PLEK, AC068898.1, DDX39B, CDK17, TLR9, LNCATV,
ZNF101, MAPRE2, CYBA, TXNIP, FGD3, ENSG00000230607, RN7SL38P, NAPA, SEPTIN9, ENSG00000203804, SPIB, P2RX5, Z82244.2, MT-TT, TOR1AIP1, ANGPTL6, ST6GAL1, CD36, CIRBP, IL4I1, LCN10, GPR158-AS1, PAN2, CCDC88B, COA1,
CD72, AC135782.2, ENSG00000232874, BFSP2, KMT2A, PEX5L-AS2, NACA, LINC02175, IL23A, GPSM3, TET3, ARHGAP31-AS1, ENSG00000278687, CD53, DDX39B-AS1, MGAT1, AC090506.1, RASGRP3, ENSG00000272446, SHANK2, BLK, MIR4425, MIR142HG, SH3TC1, UQCRC2,
F8, MME, NADK, HTR3A, MIR4645, LY86-AS1, JDP2, MT-TP, AP001189.5, ENSG00000279368, PASK, POU2AF1, ZEB1, ENSG00000231424, RCOR1, FASTKD4, RAB30, SAT1, CAMP, ECE1, ENSG00000225885, LINC00323, AC122688.2, ADAT3, ENSG00000269961,
BCL2L13, OTUD5, FUNDC2, ENSG00000236008, PEX13, ENSG00000156273, AL031123.2, TXNDC11, SLC4A5, PDE4D, FCMR, MAP1LC3B2, UBAC2, RPL31P51, MKNK2, GAPT, U62631.1, CD1D, NR3C1, SDC3, NDUFS7, CIITA, KCNJ16, HLA-DMB, FCER2,
RNASE6, USP7-AS1, AC100793.2, EBI3, TRIM38, RPL17P2, MTCO3P47, NSMCE3, SNORA37, AC022509.4, NUDT17, LY86, EPN2-AS1, POLR1F, SCAMP4, CD19, LINC02642, NEUROG2, ENSG00000280194, TMPRSS15, ENSG00000253924, IRF8, CYB561A3, ITGB7, CHRM3-AS2,
AP001267.2, RPL34P6, SCAMP1, CSK
